Organism: Homo sapiens
Source: miEAA, miRTarBase mature

microRNAs (39):
hsa-miR-1273h-5p, hsa-miR-1321, hsa-miR-149-3p, hsa-miR-1827, hsa-miR-24-3p, hsa-miR-30b-3p, hsa-miR-30c-1-3p, hsa-miR-30c-2-3p, hsa-miR-3122, hsa-miR-3689a-3p, hsa-miR-3689b-3p, hsa-miR-3689c, hsa-miR-383-3p, hsa-miR-3913-5p, hsa-miR-3929, hsa-miR-4445-3p, hsa-miR-4478, hsa-miR-450a-1-3p, hsa-miR-4649-3p, hsa-miR-4722-5p, hsa-miR-4728-5p, hsa-miR-4739, hsa-miR-4756-5p, hsa-miR-4768-3p, hsa-miR-548al,
hsa-miR-6513-5p, hsa-miR-665, hsa-miR-6779-5p, hsa-miR-6780a-5p, hsa-miR-6785-5p, hsa-miR-6788-5p, hsa-miR-6799-5p, hsa-miR-6808-5p, hsa-miR-6883-5p, hsa-miR-6893-5p, hsa-miR-7106-5p, hsa-miR-7160-5p, hsa-miR-887-5p, hsa-miR-940

microRNA set: SLC29A4
